Global developmental delay (part 1 of 7)
Homo sapiens, Human Phenotype Ontology gene annotations

A delay in the achievement of motor or mental milestones in the domains of development of a child, including motor skills, speech and language, cognitive skills, and social and emotional skills. This term should only be used to describe children younger than five years of age.

Identifier: HP:0001263
Synonyms: Delayed cognitive development; Delayed development; Delayed developmental milestones; Delayed intellectual development; Delayed milestones; Delayed psychomotor development
Parent terms: is a Neurodevelopmental delay
Child terms with annotated genes: Mild global developmental delay (113); Moderate global developmental delay (42); Severe global developmental delay (271); Profound global developmental delay (83)

Genes with this phenotype in their diseases (1916):
- AAAS: triple-A syndrome (OMIM:231550)
- AARS1: trichothiodystrophy 8, nonphotosensitive (OMIM:619691, 2/2); Non-specific early-onset epileptic encephalopathy (ORPHA:442835, frequent); Trichothiodystrophy (ORPHA:33364, occasional); 1 more
- AASS: Hyperlysinemia (ORPHA:2203, frequent)
- ABAT: GABA aminotransaminase deficiency (OMIM:613163, 2/2)
- ABCB7: X-linked sideroblastic anemia with ataxia (OMIM:301310, 15/15)
- ABCC8: Isolated permanent neonatal diabetes mellitus (ORPHA:99885, frequent)
- ABCD1: CADDS (ORPHA:369942, very frequent)
- ABCD4: methylmalonic acidemia with homocystinuria, type cblJ (OMIM:614857, 2/2)
- ABHD16A: spastic paraplegia 86, autosomal recessive (OMIM:619735, 4/4)
- ABHD5: Neutral lipid storage disease with ichthyosis (ORPHA:98907, frequent)
- ABL1: congenital heart defects and skeletal malformations syndrome (OMIM:617602, 2/6)
- ACACA: acetyl-coa carboxylase deficiency (OMIM:613933, 1/1)
- ACADM: medium chain acyl-CoA dehydrogenase deficiency (OMIM:201450)
- ACADS: short chain acyl-CoA dehydrogenase deficiency (OMIM:201470, 8/10)
- ACADSB: 2-methylbutyryl-CoA dehydrogenase deficiency (ORPHA:79157, occasional); 2-methylbutyryl-CoA dehydrogenase deficiency (OMIM:610006)
- ACAT2: acetyl-CoA acetyltransferase-2 deficiency (OMIM:614055)
- ACBD6 (acyl-CoA binding domain containing 6): neurodevelopmental disorder with progressive movement abnormalities (OMIM:620785, 45/45)
- ACD: dyskeratosis congenita, autosomal dominant 6 (OMIM:616553); Hoyeraal-Hreidarsson syndrome (ORPHA:3322, very frequent); Dyskeratosis congenita (ORPHA:1775, frequent)
- ACOX1: Peroxisomal acyl-CoA oxidase deficiency (ORPHA:2971, very frequent)
- ACP5: Spondyloenchondrodysplasia (ORPHA:1855, occasional); Spondyloenchondrodysplasia with immune dysregulation (OMIM:607944, 7/25)
- ACSF3: combined malonic and methylmalonic acidemia (OMIM:614265); Combined malonic and methylmalonic acidemia (ORPHA:289504, occasional)
- ACTA1: Zebra body myopathy (ORPHA:97240, very frequent); Rigid spine syndrome (ORPHA:97244, occasional)
- ACTB: Developmental malformations-deafness-dystonia syndrome (ORPHA:79107, very frequent); Baraitser-Winter syndrome 1 (OMIM:243310); Baraitser-Winter cerebrofrontofacial syndrome (ORPHA:2995, very frequent)
- ACTG1 (actin gamma 1): Baraitser-Winter cerebrofrontofacial syndrome (ORPHA:2995, very frequent)
- ACTL6B: Non-specific early-onset epileptic encephalopathy (ORPHA:442835, frequent)
- ACY1: Aminoacylase 1 deficiency (ORPHA:137754, occasional); aminoacylase 1 deficiency (OMIM:609924)
- ADAMTSL2: geleophysic dysplasia 1 (OMIM:231050)
- ADAR: Aicardi-Goutières syndrome (ORPHA:51, very frequent)
- ADARB1: neurodevelopmental disorder with hypotonia, microcephaly, and seizures (OMIM:618862, 4/4)
- ADAT3 (adenosine deaminase tRNA specific 3): Intellectual disability-strabismus syndrome (ORPHA:363528, frequent)
- ADCY5: neurodevelopmental disorder with hyperkinetic movements and dyskinesia (OMIM:619651, 5/5)
- ADD3 (adducin 3): cerebral palsy, spastic quadriplegic, 3 (OMIM:617008, 4/4)
- ADGRG1: Bilateral frontoparietal polymicrogyria (ORPHA:101070, frequent); bilateral frontoparietal polymicrogyria (OMIM:606854, 5/5); Bilateral perisylvian polymicrogyria (ORPHA:98889, frequent)
- ADGRL1: developmental delay, behavioral abnormalities, and neuropsychiatric disorders (OMIM:620065, 9/10)
- ADNP: Helsmoortel-Van der Aa syndrome (ORPHA:404448, very frequent); ADNP-related multiple congenital anomalies - intellectual disability - autism spectrum disorder (OMIM:615873, 4/10)
- ADPRS: neurodegeneration, childhood-onset, stress-induced, with variable ataxia and seizures (OMIM:618170, 10/12)
- ADSL: adenylosuccinate lyase deficiency (OMIM:103050, 7/7)
- AEBP1: Classical-like Ehlers-Danlos syndrome type 2 (ORPHA:536532, occasional)
- AFF3: KINSSHIP syndrome (OMIM:619297, 18/18)
- AFF4: Cognitive impairment-coarse facies-heart defects-obesity-pulmonary involvement-short stature-skeletal dysplasia syndrome (ORPHA:444077, very frequent); cognitive impairment - coarse facies - heart defects - obesity - pulmonary involvement - short stature - skeletal dysplasia syndrome (OMIM:616368, 3/3)
- AFG2A: microcephaly-intellectual disability-sensorineural hearing loss-epilepsy-abnormal muscle tone syndrome (OMIM:616577, 14/14); Microcephaly-intellectual disability-sensorineural hearing loss-epilepsy-abnormal muscle tone syndrome (ORPHA:457351, very frequent)
- AFG2B: neurodevelopmental disorder with hearing loss and spasticity (OMIM:619616, 18/18)
- AGO1: neurodevelopmental disorder with language delay and behavioral abnormalities, with or without seizures (OMIM:620292, 34/34)
- AGR2: respiratory infections, recurrent, and failure to thrive with or without diarrhea (OMIM:620233, 1/13)
- AGTPBP1 (ATP/GTP binding carboxypeptidase 1): neurodegeneration, childhood-onset, with cerebellar atrophy (OMIM:618276, 13/13); Pontocerebellar hypoplasia type 1 (ORPHA:2254, very frequent)
- AHCY (adenosylhomocysteinase): hypermethioninemia with deficiency of S-adenosylhomocysteine hydrolase (OMIM:613752, 1/1); S-adenosylhomocysteine hydrolase deficiency (ORPHA:88618, frequent)
- AHDC1: AHDC1-related intellectual disability-obstructive sleep apnea-mild dysmorphism syndrome (ORPHA:412069, very frequent); AHDC1-related intellectual disability - obstructive sleep apnea - mild dysmorphism syndrome (OMIM:615829, 54/54)
- AHI1: Joubert syndrome with ocular anomaly (ORPHA:220493, very frequent); Isolated Joubert syndrome (ORPHA:475, very frequent)
- AIFM1: severe X-linked mitochondrial encephalomyopathy (OMIM:300816, 2/2)
- AIMP1: leukodystrophy, hypomyelinating, 3 (OMIM:260600, 7/7)
- AIPL1: Leber congenital amaurosis (ORPHA:65, occasional)
- AKT3: Hemimegalencephaly (ORPHA:99802, frequent)
- ALB: congenital analbuminemia (OMIM:616000, 2/11)
- ALDH18A1: autosomal recessive complex spastic paraplegia type 9B (OMIM:616586, 6/6); Autosomal dominant cutis laxa (ORPHA:90348, occasional); ALDH18A1-related De Barsy syndrome (ORPHA:35664, very frequent); 3 more
- ALDH4A1: Hyperprolinemia type 2 (ORPHA:79101, very frequent)
- ALDH5A1: Succinic semialdehyde dehydrogenase deficiency (ORPHA:22, very frequent); succinic semialdehyde dehydrogenase deficiency (OMIM:271980, 20/20)
- ALDH6A1: methylmalonate semialdehyde dehydrogenase deficiency (OMIM:614105, 1/1)
- ALDH7A1: pyridoxine-dependent epilepsy caused by ALDH7A1 mutant (OMIM:266100)
- ALG1: ALG1-congenital disorder of glycosylation (OMIM:608540); ALG1-CDG (ORPHA:79327, very frequent)
- ALG11: ALG11-congenital disorder of glycosylation (OMIM:613661, 20/20); ALG11-CDG (ORPHA:280071, very frequent)
- ALG12: ALG12-congenital disorder of glycosylation (OMIM:607143, 2/2)
- ALG13: developmental and epileptic encephalopathy, 36 (OMIM:300884, 4/4)
- ALG14: (OMIM:619031, 2/2)
- ALG2: ALG2-CDG (ORPHA:79326, frequent)
- ALG3: ALG3-CDG (ORPHA:79321, very frequent); ALG3-congenital disorder of glycosylation (OMIM:601110, 20/20)
- ALG6 (ALG6 alpha-1,3-glucosyltransferase): ALG6-congenital disorder of glycosylation 1C (OMIM:603147, 11/11)
- ALG8 (ALG8 alpha-1,3-glucosyltransferase): ALG8-CDG (ORPHA:79325, frequent)
- ALG9: ALG9-congenital disorder of glycosylation (OMIM:608776, 5/5); ALG9-CDG (ORPHA:79328, very frequent)
- ALKBH8: intellectual developmental disorder, autosomal recessive 71 (OMIM:618504, 7/7)
- ALMS1: Leber congenital amaurosis (ORPHA:65, occasional); Alstrom syndrome (OMIM:203800)
- ALS2: amyotrophic lateral sclerosis type 2, juvenile (OMIM:205100, 1/3); Juvenile amyotrophic lateral sclerosis (ORPHA:300605, occasional)
- ALX4: frontonasal dysplasia with alopecia and genital anomaly (OMIM:613451, 1/2); Potocki-Shaffer syndrome (ORPHA:52022, very frequent)
- AMER1: Osteopathia striata-cranial sclerosis syndrome (ORPHA:2780, occasional)
- AMOTL1: craniofaciocardiohepatic syndrome (OMIM:621192, 6/14)
- AMPD2: pontocerebellar hypoplasia type 9 (OMIM:615809, 8/8)
- ANAPC1: Rothmund-Thomson syndrome type 1 (OMIM:618625, 2/10); Rothmund-Thomson syndrome type 1 (ORPHA:221008, occasional)
- ANAPC7: Ferguson-Bonni neurodevelopmental syndrome (OMIM:619699, 11/11)
- ANK1: 8p11.2 deletion syndrome (ORPHA:251066, very frequent)
- ANK3: intellectual developmental disorder, autosomal recessive 37 (OMIM:615493, 3/3)
- ANKLE2: Autosomal recessive primary microcephaly (ORPHA:2512, very frequent); microcephaly 16, primary, autosomal recessive (OMIM:616681)
- ANKRD11: KBG syndrome (ORPHA:2332, frequent); KBG syndrome (OMIM:148050)
- ANKRD17: Chopra-Amiel-Gordon syndrome (OMIM:619504, 31/34)
- AP1B1: ichthyosiform erythroderma, corneal involvement, and hearing loss (OMIM:242150, 3/3)
- AP1G1: Usmani-Riazuddin syndrome, autosomal recessive (OMIM:619548, 3/3); Usmani-Riazuddin syndrome, autosomal dominant (OMIM:619467, 8/8)
- AP1S1: MEDNIK syndrome (OMIM:609313, 5/6)
- AP1S2: syndromic X-linked intellectual disability 5 (OMIM:304340, 5/5); Fried syndrome (ORPHA:85335, very frequent); X-linked intellectual disability-hypotonia-facial dysmorphism-aggressive behavior syndrome (ORPHA:85329, very frequent)
- AP2M1: Epilepsy with myoclonic-atonic seizures (ORPHA:1942, very rare)
- AP3B2: Non-specific early-onset epileptic encephalopathy (ORPHA:442835, frequent); developmental and epileptic encephalopathy, 48 (OMIM:617276, 12/12)
- AP4B1: Severe intellectual disability and progressive spastic paraplegia (ORPHA:280763, frequent); hereditary spastic paraplegia 47 (OMIM:614066)
- AP4E1: hereditary spastic paraplegia 51 (OMIM:613744); Severe intellectual disability and progressive spastic paraplegia (ORPHA:280763, frequent)
- AP4M1: hereditary spastic paraplegia 50 (OMIM:612936, 5/5); Severe intellectual disability and progressive spastic paraplegia (ORPHA:280763, frequent)
- AP4S1: Severe intellectual disability and progressive spastic paraplegia (ORPHA:280763, frequent); hereditary spastic paraplegia 52 (OMIM:614067)
- AP5Z1: hereditary spastic paraplegia 48 (OMIM:613647, 1/2)
- APC2: Sotos syndrome (ORPHA:821, frequent); cortical dysplasia, complex, with other brain malformations 10 (OMIM:618677); intellectual developmental disorder, autosomal recessive 74 (OMIM:617169, 1/1)
- APP: ABetaL34V amyloidosis (ORPHA:324703, very frequent)
- APTX: coenzyme Q10 deficiency, primary, 1 (OMIM:607426, 1/1)
- AQP2: Arginine vasopressin resistance (ORPHA:223, very rare)
- AQP4: megalencephalic leukoencephalopathy with subcortical cysts 4, remitting (OMIM:620448, 2/2)
- ARCN1: short stature, rhizomelic, with microcephaly, micrognathia, and developmental delay (OMIM:617164, 2/4)
- ARF1: periventricular nodular heterotopia 8 (OMIM:618185, 2/2)
- ARFGEF1: developmental delay, impaired speech, and behavioral abnormalities, with or without seizures (OMIM:619964, 1/1)
- ARFGEF2: periventricular heterotopia with microcephaly, autosomal recessive (OMIM:608097)
- ARG1: Argininemia (ORPHA:90, very frequent); arginase deficiency (OMIM:207800)
- ARHGAP31: Adams-Oliver syndrome 1 (OMIM:100300)
- ARHGEF9: developmental and epileptic encephalopathy, 8 (OMIM:300607, 3/3)
- ARID1A: intellectual disability, autosomal dominant 14 (OMIM:614607, 3/3)
- ARID1B: 6q25.2q25.3 microdeletion syndrome (ORPHA:251056, very frequent); Coffin-Siris syndrome 1 (OMIM:135900, 9/9)
- ARID2: Coffin-Siris syndrome 6 (OMIM:617808, 7/7)
- ARL13B: Isolated Joubert syndrome (ORPHA:475, very frequent); Joubert syndrome 8 (OMIM:612291, 4/4)
- ARL3: Joubert syndrome 35 (OMIM:618161, 4/4); Isolated Joubert syndrome (ORPHA:475, very frequent)
- ARL6: Bardet-Biedl syndrome 3 (OMIM:600151, 12/12); Bardet-Biedl syndrome 1 (OMIM:209900, 2/4)
- ARMC9: Joubert syndrome 30 (OMIM:617622, 11/11); Isolated Joubert syndrome (ORPHA:475, very frequent)
- ARNT2 (aryl hydrocarbon receptor nuclear translocator 2): Septo-optic dysplasia spectrum (ORPHA:3157, occasional)
- ARPC5: immunodeficiency 113 with autoimmunity and autoinflammation (OMIM:620565, 1/2)
- ARSL: X-linked chondrodysplasia punctata 1 (OMIM:302950); Brachytelephalangic chondrodysplasia punctata (ORPHA:79345, occasional)
- ARVCF: 22q11.2 deletion syndrome (ORPHA:567, frequent)
- ARX: Early infantile developmental and epileptic encephalopathy (ORPHA:1934, very frequent); developmental and epileptic encephalopathy, 1 (OMIM:308350, 3/3); corpus callosum agenesis-abnormal genitalia syndrome (OMIM:300004); 1 more
- ASAH1: Farber disease (ORPHA:333, frequent)
- ASCC1: spinal muscular atrophy with congenital bone fractures 2 (OMIM:616867, 2/2)
- ASCC3: intellectual developmental disorder, autosomal recessive 81 (OMIM:620700, 3/4)
- ASH1L (ASH1 like histone lysine methyltransferase): intellectual developmental disorder, autosomal dominant 52 (OMIM:617796, 2/2)
- ASL: argininosuccinic aciduria (OMIM:207900)
- ASNS: congenital microcephaly - severe encephalopathy - progressive cerebral atrophy syndrome (OMIM:615574, 1/1)
- ASPA: Severe Canavan disease (ORPHA:314911, very frequent); Canavan disease (OMIM:271900, 12/12)
- ASPM: Autosomal recessive primary microcephaly (ORPHA:2512, very frequent)
- ASPNAT: N-acetylaspartate deficiency (OMIM:614063, 1/1)
- ASS1: citrullinemia type I (OMIM:215700)
- ASXL1: Bohring-Opitz syndrome (OMIM:605039)
- ASXL2: Shashi-Pena syndrome (OMIM:617190, 6/6)
- ASXL3: Bainbridge-Ropers syndrome (OMIM:615485, 4/4); Bainbridge-Ropers syndrome (ORPHA:352577, very frequent)
- ATAD1: hyperekplexia 4 (OMIM:618011)
- ATAD3A: Ocular anomalies-axonal neuropathy-developmental delay syndrome (ORPHA:496790, very frequent); Harel-Yoon syndrome (OMIM:617183, 7/7); pontocerebellar hypoplasia, hypotonia, and respiratory insufficiency syndrome, neonatal lethal (OMIM:618810)
- ATCAY: Cerebellar ataxia, Cayman type (ORPHA:94122, frequent); Cayman type cerebellar ataxia (OMIM:601238)
- ATG5: spinocerebellar ataxia, autosomal recessive 25 (OMIM:617584, 2/2)
- ATN1: congenital hypotonia, epilepsy, developmental delay, and digital anomalies (OMIM:618494, 8/8)
- ATP11A: leukodystrophy, hypomyelinating, 24 (OMIM:619851, 1/1)
- ATP13A2: Juvenile amyotrophic lateral sclerosis (ORPHA:300605, occasional)
- ATP1A1: hypomagnesemia, seizures, and impaired intellectual development 2 (OMIM:618314, 3/3); Primary hypomagnesemia-refractory seizures-intellectual disability syndrome (ORPHA:564178, frequent)
- ATP1A2: developmental and epileptic encephalopathy 98 (OMIM:619605, 5/6); Non-specific early-onset epileptic encephalopathy (ORPHA:442835, frequent)
- ATP1A3: developmental and epileptic encephalopathy 99 (OMIM:619606, 13/16); Non-specific early-onset epileptic encephalopathy (ORPHA:442835, frequent); alternating hemiplegia of childhood 2 (OMIM:614820)
- ATP2B1: intellectual developmental disorder, autosomal dominant 66 (OMIM:619910, 12/12)
- ATP5F1A: mitochondrial complex V (ATP synthase) deficiency, nuclear type 4A (OMIM:620358, 3/6)
- ATP5F1D (ATP synthase F1 subunit delta): mitochondrial complex V (ATP synthase) deficiency, nuclear type 5 (OMIM:618120)
- ATP5PO: mitochondrial complex V (ATP synthase) deficiency, nuclear type 7 (OMIM:620359, 1/1)
- ATP6AP1: immunodeficiency 47 (OMIM:300972, 1/1)
- ATP6AP2: intellectual developmental disorder, X-linked, syndromic, Hedera type (OMIM:300423, 2/2)
- ATP6V0A1: neurodevelopmental disorder with epilepsy and brain atrophy (OMIM:619971, 2/2); developmental and epileptic encephalopathy 104 (OMIM:619970, 2/2)
- ATP6V0A2 (ATPase H+ transporting V0 subunit a2): Wrinkly skin syndrome (ORPHA:2834, very frequent); Autosomal recessive cutis laxa type 2, classic type (ORPHA:357074, very frequent)
- ATP6V0C: epilepsy, early-onset, 3, with or without developmental delay (OMIM:620465, 21/23)
- ATP6V1A: Non-specific early-onset epileptic encephalopathy (ORPHA:442835, frequent); developmental and epileptic encephalopathy 93 (OMIM:618012, 4/4); Autosomal recessive cutis laxa type 2, classic type (ORPHA:357074, very frequent)
- ATP6V1B1: renal tubular acidosis, distal, 2, with progressive sensorineural hearing loss (OMIM:267300, 1/1)
- ATP6V1B2: Zimmermann-Laband syndrome 2 (OMIM:616455, 2/2); DOORS syndrome (ORPHA:79500, very frequent)
- ATP6V1E1 (ATPase H+ transporting V1 subunit E1): Autosomal recessive cutis laxa type 2, classic type (ORPHA:357074, very frequent)
- ATP7A: Occipital horn syndrome (ORPHA:198, very frequent); occipital horn syndrome (OMIM:304150, 4/4)
- ATRX: alpha-thalassemia/impaired intellectual development syndrome, X-linked (OMIM:301040)
- ATXN7: Spinocerebellar ataxia type 7 (ORPHA:94147, frequent)
- ATXN7L3: Harel-Tora neurodevelopmental syndrome (OMIM:621377, 7/8)
- AUH: 3-methylglutaconic aciduria type 1 (ORPHA:67046, frequent); 3-methylglutaconic aciduria type 1 (OMIM:250950, 4/20)
- AUTS2: Autism spectrum disorder due to AUTS2 deficiency (ORPHA:352490, frequent); autism spectrum disorder due to AUTS2 deficiency (OMIM:615834, 22/23)
- AVPR2 (arginine vasopressin receptor 2): Arginine vasopressin resistance (ORPHA:223, very rare)
- AXIN1: craniometadiaphyseal osteosclerosis with hip dysplasia (OMIM:620558, 3/7)
- B3GALNT2: muscular dystrophy-dystroglycanopathy (congenital with brain and eye anomalies), type a, 11 (OMIM:615181, 7/7); Walker-Warburg syndrome (ORPHA:899, very frequent)
- B3GALT6: Ehlers-Danlos syndrome, spondylodysplastic type, 2 (OMIM:615349, 5/10)
- B3GLCT: Peters plus syndrome (ORPHA:709, very frequent); Peters plus syndrome (OMIM:261540, 41/49)
- B4GALT1 (beta-1,4-galactosyltransferase 1): B4GALT1-congenital disorder of glycosylation (OMIM:607091, 1/1)
- B4GALT7: B4GALT7-related spondylodysplastic Ehlers-Danlos syndrome (ORPHA:75496, very frequent)
- B4GAT1: muscular dystrophy-dystroglycanopathy (congenital with brain and eye anomalies), type A13 (OMIM:615287); Walker-Warburg syndrome (ORPHA:899, very frequent)
- B9D1 (B9 domain containing 1): Isolated Joubert syndrome (ORPHA:475, very frequent); Joubert syndrome 27 (OMIM:617120, 2/2)
- B9D2: Isolated Joubert syndrome (ORPHA:475, very frequent)
- BAIAP2: developmental and epileptic encephalopathy 120 (OMIM:621468, 6/6)
- BAP1: Kury-Isidor syndrome (OMIM:619762, 11/11)
- BBS1: Bardet-Biedl syndrome 1 (OMIM:209900, 2/4)
- BBS10 (Bardet-Biedl syndrome 10): Bardet-Biedl syndrome 10 (OMIM:615987, 1/1)
- BBS2: Bardet-Biedl syndrome 2 (OMIM:615981, 3/3)
- BBS9: Bardet-Biedl syndrome 9 (OMIM:615986, 2/2)
- BCAP31: CADDS (ORPHA:369942, very frequent); severe motor and intellectual disabilities-sensorineural deafness-dystonia syndrome (OMIM:300475, 7/7)
- BCAS3: Hengel-Maroofian-Schols syndrome (OMIM:619641, 15/15)
- BCKDK: branched-chain keto acid dehydrogenase kinase deficiency (OMIM:614923, 27/27)
- BCL11A (BCL11 transcription factor A): 2p15p16.1 microdeletion syndrome (ORPHA:261349, very frequent); Dias-Logan syndrome (OMIM:617101, 10/10)
- BCL11B: immunodeficiency 49 (OMIM:617237); intellectual developmental disorder with speech delay, dysmorphic facies, and t-cell abnormalities (OMIM:618092)
- BCOR: Oculofaciocardiodental syndrome (ORPHA:2712, occasional)
- BCORL1: Shukla-Vernon syndrome (OMIM:301029, 5/5)
- BCR: Distal 22q11.2 microdeletion syndrome (ORPHA:261330, very frequent)
- BCS1L: mitochondrial complex III deficiency nuclear type 1 (OMIM:124000, 1/1)
- BICRA: Coffin-Siris syndrome 12 (OMIM:619325, 12/12)
- BLTP1: Alkuraya-Kucinskas syndrome (OMIM:617822)
- BMP2: 20p12.3 microdeletion syndrome (ORPHA:261295, very frequent)
- BMP4: microphthalmia with brain and digit anomalies (OMIM:607932, 20/20); Microphthalmia with brain and digit anomalies (ORPHA:139471, frequent)
- BMPER: diaphanospondylodysostosis (OMIM:608022)
- BOLA3: multiple mitochondrial dysfunctions syndrome 2 (OMIM:614299, 1/1); Multiple mitochondrial dysfunctions syndrome type 2 (ORPHA:401874, frequent)
- BORCS5: Infantile osteopetrosis with neuroaxonal dysplasia (ORPHA:85179, frequent)
- BORCS8: neurodegeneration, infantile-onset, with optic atrophy and brain abnormalities (OMIM:620987, 5/5)
- BPTF: neurodevelopmental disorder with dysmorphic facies and distal limb anomalies (OMIM:617755, 10/10)
- BRAF (B-Raf proto-oncogene, serine/threonine kinase): Craniopharyngioma (ORPHA:54595, very rare); Noonan syndrome with multiple lentigines (ORPHA:500, occasional); Cardiofaciocutaneous syndrome (ORPHA:1340, very frequent)
- BRAT1: neurodevelopmental disorder with cerebellar atrophy and with or without seizures (OMIM:618056, 1/1); neonatal-onset encephalopathy with rigidity and seizures (OMIM:614498, 2/2)
- BRCA1: Fanconi anemia (ORPHA:84, frequent); Fanconi anemia, complementation group S (OMIM:617883, 1/1)
- BRCA2: Fanconi anemia (ORPHA:84, frequent)
- BRCC3: Moyamoya angiopathy-short stature-facial dysmorphism-hypergonadotropic hypogonadism syndrome (ORPHA:280679, occasional)
- BRD4: Cornelia de Lange syndrome 6 (OMIM:620568, 15/15)
- BRF1: Cerebellar-facial-dental syndrome (ORPHA:444072, very frequent); cerebellar-facial-dental syndrome (OMIM:616202, 6/6)
- BRIP1: Fanconi anemia (ORPHA:84, frequent); Fanconi anemia complementation group J (OMIM:609054)
- BTD: biotinidase deficiency (OMIM:253260, 29/41); Biotinidase deficiency (ORPHA:79241, occasional)
- BUB1: Mosaic variegated aneuploidy syndrome (ORPHA:1052, frequent)
- BUB1B: Mosaic variegated aneuploidy syndrome (ORPHA:1052, frequent)
- BUB3: Mosaic variegated aneuploidy syndrome (ORPHA:1052, frequent)
- C12orf57: temtamy syndrome (OMIM:218340, 5/5)
- C19orf12 (chromosome 19 open reading frame 12): neurodegeneration with brain iron accumulation 4 (OMIM:614298, occasional)
- C1GALT1C1 (C1GALT1 specific chaperone 1): hemolytic uremic syndrome, atypical, 8, with rhizomelic short stature (OMIM:301110, 2/2)
- C2CD3 (C2 domain containing 3 centriole elongation regulator): orofaciodigital syndrome type 14 (OMIM:615948); Orofaciodigital syndrome type 14 (ORPHA:434179, frequent)
- C2orf69: combined oxidative phosphorylation deficiency 53 (OMIM:619423, 12/12)
- CA2: Osteopetrosis with renal tubular acidosis (ORPHA:2785, frequent)
- CA5A: hyperammonemic encephalopathy due to carbonic anhydrase VA deficiency (OMIM:615751, occasional)
- CABP4 (calcium binding protein 4): Leber congenital amaurosis (ORPHA:65, occasional)
- CACHD1: Davis-Wells syndrome (OMIM:621566, 2/4)
- CACNA1A: Non-specific early-onset epileptic encephalopathy (ORPHA:442835, frequent); developmental and epileptic encephalopathy, 42 (OMIM:617106, 5/5)
- CACNA1B: Non-specific early-onset epileptic encephalopathy (ORPHA:442835, frequent); neurodevelopmental disorder with seizures and nonepileptic hyperkinetic movements (OMIM:618497, 6/6)
- CACNA1C: Timothy syndrome (OMIM:601005, 4/17); neurodevelopmental disorder with hypotonia, language delay, and skeletal defects with or without seizures (OMIM:620029, 11/11)
- CACNA1D: aldosterone-producing adenoma with seizures and neurological abnormalities (OMIM:615474, 2/2); Primary hyperaldosteronism-seizures-neurological abnormalities syndrome (ORPHA:369929, very frequent)
- CACNA1E: Early infantile developmental and epileptic encephalopathy (ORPHA:1934, very frequent)
- CACNA1G: spinocerebellar ataxia 42, early-onset, severe, with neurodevelopmental deficits (OMIM:618087, 4/4)
- CACNA2D1: Non-specific early-onset epileptic encephalopathy (ORPHA:442835, frequent)
- CAD: developmental and epileptic encephalopathy, 50 (OMIM:616457, 6/6)
- CAMK2A: intellectual developmental disorder, autosomal dominant 53 (OMIM:617798, 12/14); intellectual developmental disorder, autosomal recessive 63 (OMIM:618095, 2/2)
- CAMK2B: intellectual developmental disorder, autosomal dominant 54 (OMIM:617799, 8/10)
- CAMK2G: intellectual developmental disorder 59 (OMIM:618522, 1/1)
- CAMKMT: 2p21 microdeletion syndrome (ORPHA:163693, very frequent)
- CAMLG: congenital disorder of glycosylation, type IIz (OMIM:620201, 1/1)
- CAMSAP1: cortical dysplasia, complex, with other brain malformations 12 (OMIM:620316, 7/7)
- CAMTA1: cerebellar dysfunction with variable cognitive and behavioral abnormalities (OMIM:614756, 3/3); Non-progressive cerebellar ataxia with intellectual disability (ORPHA:314647, very frequent)
- CAPN15: oculogastrointestinal-neurodevelopmental syndrome (OMIM:619318, 3/5)
- CAPRIN1: neurodevelopmental disorder with language impairment, autism, and attention deficit-hyperactivity disorder (OMIM:620782, 5/12)
- CARS1: Trichothiodystrophy (ORPHA:33364, occasional)
- CARS2 (cysteinyl-tRNA synthetase 2, mitochondrial): Combined oxidative phosphorylation defect type 27 (ORPHA:477774, frequent); combined oxidative phosphorylation defect type 27 (OMIM:616672, 1/1)
- CASK: syndromic X-linked intellectual disability Najm type (OMIM:300749, 5/5); Early infantile developmental and epileptic encephalopathy (ORPHA:1934, very frequent); FG syndrome 4 (OMIM:300422)
- CASP2: intellectual developmental disorder, autosomal recessive 80, with variant lissencephaly (OMIM:620653, 3/3)
- CASZ1: 1p36 deletion syndrome (ORPHA:1606, very frequent)
- CBFB: cleidocranial dysplasia 2 (OMIM:620099, 3/6)
- CBL (Cbl proto-oncogene): CBL-related disorder (OMIM:613563, 1/3)
- CBS: classic homocystinuria (OMIM:236200)
- CBY1: Isolated Joubert syndrome (ORPHA:475, very frequent)
- CC2D1A: intellectual developmental disorder, autosomal recessive 3 (OMIM:608443, 10/10)
- CC2D2A: Joubert syndrome with oculorenal defect (ORPHA:2318, very frequent); COACH Syndrome 2 (OMIM:619111, 1/1); Joubert syndrome 9 (OMIM:612285, 20/20)
- CCBE1: Hennekam lymphangiectasia-lymphedema syndrome 1 (OMIM:235510, 1/7)
- CCDC174: severe hypotonia-psychomotor developmental delay-strabismus-cardiac septal defect syndrome (OMIM:616816)
- CCDC22: Ritscher-Schinzel syndrome 2 (OMIM:300963, 2/2); 3C syndrome (ORPHA:7, very frequent)
- CCDC28B: Bardet-Biedl syndrome 1 (OMIM:209900, 2/4)
- CCDC32: cardiofacioneurodevelopmental syndrome (OMIM:619123, 2/2)
- CCND2: megalencephaly-polymicrogyria-polydactyly-hydrocephalus syndrome 3 (OMIM:615938, 11/11)
- CCNK: intellectual developmental disorder with hypertelorism and distinctive facies (OMIM:618147, 4/4)
- CCT3 (chaperonin containing TCP1 subunit 3): neurodevelopmental disorder with speech or visual impairment and brain hypomyelination (OMIM:621034, 1/1)
- CD109 (CD109 molecule): Fetal and neonatal alloimmune thrombocytopenia (ORPHA:853, very rare)
- CD40LG: hyper-IgM syndrome type 1 (OMIM:308230, 3/4)
- CD96: C syndrome (OMIM:211750, 20/20)
- CDC42 (cell division cycle 42): Takenouchi-Kosaki syndrome (OMIM:616737, 2/2); Takenouchi-Kosaki syndrome (ORPHA:487796, occasional)
- CDC42BPB: Chilton-Okur-Chung neurodevelopmental syndrome (OMIM:619841, 9/14)
- CDC45: Meier-Gorlin syndrome 7 (OMIM:617063, 3/12); Ear-patella-short stature syndrome (ORPHA:2554, occasional)
- CDC6: Meier-Gorlin syndrome 5 (OMIM:613805, 1/1); Ear-patella-short stature syndrome (ORPHA:2554, occasional)
- CDCA7: immunodeficiency-centromeric instability-facial anomalies syndrome 3 (OMIM:616910); ICF syndrome (ORPHA:2268, frequent)
- CDH11: Elsahy-Waters syndrome (OMIM:211380, 2/2); Teebi hypertelorism syndrome 2 (OMIM:619736, 7/19)
- CDH2: agenesis of corpus callosum, cardiac, ocular, and genital syndrome (OMIM:618929, 6/8)
- CDK10: Al Kaissi syndrome (OMIM:617694, 9/9)
- CDK13: congenital heart defects, dysmorphic facial features, and intellectual developmental disorder (OMIM:617360, 7/7)
- CDK19: Non-specific early-onset epileptic encephalopathy (ORPHA:442835, frequent); developmental and epileptic encephalopathy, 87 (OMIM:618916, 3/3)
- CDK5: lissencephaly 7 with cerebellar hypoplasia (OMIM:616342)
- CDK5RAP2: microcephaly 3, primary, autosomal recessive (OMIM:604804, 1/1); Autosomal recessive primary microcephaly (ORPHA:2512, very frequent)
- CDK6: Autosomal recessive primary microcephaly (ORPHA:2512, very frequent)
- CDKL5 (cyclin dependent kinase like 5): Early infantile developmental and epileptic encephalopathy (ORPHA:1934, very frequent); developmental and epileptic encephalopathy, 2 (OMIM:300672, 5/5)
- CDKN1C: IMAGe syndrome (OMIM:614732, occasional); Silver-Russell syndrome due to a point mutation (ORPHA:397590, occasional)
- CDON: Pituitary stalk interruption syndrome (ORPHA:95496, occasional); holoprosencephaly 11 (OMIM:614226)
- CDT1: Ear-patella-short stature syndrome (ORPHA:2554, occasional)
- CELF2 (CUGBP Elav-like family member 2): Non-specific early-onset epileptic encephalopathy (ORPHA:442835, frequent)
- CENPE: microcephaly 13, primary, autosomal recessive (OMIM:616051, 2/2); Autosomal recessive primary microcephaly (ORPHA:2512, very frequent)
- CENPT: short stature and microcephaly with genital anomalies (OMIM:618702)
- CEP104: autosomal recessive intellectual developmental disorder 77 (OMIM:619988, 5/5); Joubert syndrome 25 (OMIM:616781, 3/3); Isolated Joubert syndrome (ORPHA:475, very frequent)
- CEP120: Joubert syndrome with ocular anomaly (ORPHA:220493, very frequent); Joubert syndrome 31 (OMIM:617761, 4/4); Isolated Joubert syndrome (ORPHA:475, very frequent)
- CEP135: Autosomal recessive primary microcephaly (ORPHA:2512, very frequent)
- CEP152: Autosomal recessive primary microcephaly (ORPHA:2512, very frequent)
- CEP164: Senior-Loken syndrome (ORPHA:3156, very frequent); nephronophthisis 15 (OMIM:614845, 1/7)
- CEP290: Senior-Loken syndrome (ORPHA:3156, very frequent); Leber congenital amaurosis (ORPHA:65, occasional); Joubert syndrome with oculorenal defect (ORPHA:2318, very frequent); 2 more
- CEP295 (centrosomal protein 295): Seckel syndrome 11 (OMIM:620767, 2/2)
- CEP41: Joubert syndrome with ocular anomaly (ORPHA:220493, very frequent); Isolated Joubert syndrome (ORPHA:475, very frequent); Joubert syndrome 15 (OMIM:614464, 4/4)
- CEP57: Mosaic variegated aneuploidy syndrome (ORPHA:1052, frequent)
- CEP85L: lissencephaly 10 (OMIM:618873, 5/13)
- CERS1: progressive myoclonic epilepsy type 8 (OMIM:616230, 5/5)
- CERT1: intellectual disability, autosomal dominant 34 (OMIM:616351, 3/3)
- CFAP43: normal pressure hydrocephalus (OMIM:236690, 20/20)
- CHAMP1: neurodevelopmental disorder with hypotonia, impaired language, and dysmorphic features (OMIM:616579, 1/1)
- CHD1: Intellectual disability-autism-speech apraxia-craniofacial dysmorphism syndrome (ORPHA:529965, very frequent); Pilarowski-Bjornsson syndrome (OMIM:617682, 5/5)
